# dyslexia

Organism: Saccharomyces cerevisiae S288C
Source: Alliance of Genome Resources disease annotations
Evidence codes: IEA electronic annotation

A reading disorder resulting from a developmental reading disability involving the inability to process graphic symbols resulting in impairment of reading ability.

Associated genes (1):
- RCK1 (putative serine/threonine protein kinase RCK1): implicated via orthology, IEA based on zyg-8 (Cel)

Identifier: DOID:4428
Synonyms: Developmental Dyslexia; developmental dyslexias; developmental reading disabilities; Developmental Reading Disability; Developmental Reading Disorder; developmental reading disorders
Parent terms: is a reading disorder; is a language disorder
